# gamma-glutamylcyclotransferase activity (GO:0003839)

Organism: Homo sapiens
Source: miEAA, GO Annotations indirect mature

microRNAs (122):
hsa-let-7b-5p, hsa-miR-1202, hsa-miR-1207-5p, hsa-miR-125a-5p, hsa-miR-1293, hsa-miR-1297, hsa-miR-1302, hsa-miR-132-3p, hsa-miR-1324, hsa-miR-142-5p, hsa-miR-144-3p, hsa-miR-15a-5p, hsa-miR-15b-5p, hsa-miR-16-5p, hsa-miR-193b-5p, hsa-miR-194-5p, hsa-miR-195-5p, hsa-miR-204-3p, hsa-miR-211-3p, hsa-miR-212-3p, hsa-miR-224-5p, hsa-miR-26a-5p, hsa-miR-26b-5p, hsa-miR-30a-5p, hsa-miR-3150b-3p,
hsa-miR-3151-5p, hsa-miR-3154, hsa-miR-3166, hsa-miR-3170, hsa-miR-3199, hsa-miR-328-5p, hsa-miR-335-5p, hsa-miR-340-3p, hsa-miR-363-5p, hsa-miR-3650, hsa-miR-3663-5p, hsa-miR-374b-3p, hsa-miR-383-3p, hsa-miR-3972, hsa-miR-424-5p, hsa-miR-4251, hsa-miR-4298, hsa-miR-4302, hsa-miR-4311, hsa-miR-4434, hsa-miR-4446-3p, hsa-miR-4447, hsa-miR-4463, hsa-miR-4465, hsa-miR-4472,
hsa-miR-4483, hsa-miR-4492, hsa-miR-4494, hsa-miR-4498, hsa-miR-4514, hsa-miR-4516, hsa-miR-4524a-5p, hsa-miR-4524b-3p, hsa-miR-4524b-5p, hsa-miR-4646-5p, hsa-miR-4692, hsa-miR-4697-3p, hsa-miR-4722-5p, hsa-miR-4740-5p, hsa-miR-4743-5p, hsa-miR-4747-5p, hsa-miR-4755-3p, hsa-miR-4763-3p, hsa-miR-4784, hsa-miR-491-5p, hsa-miR-497-5p, hsa-miR-498-5p, hsa-miR-5001-5p, hsa-miR-5006-5p, hsa-miR-503-5p,
hsa-miR-5196-5p, hsa-miR-539-5p, hsa-miR-548at-5p, hsa-miR-5590-3p, hsa-miR-561-3p, hsa-miR-5692a, hsa-miR-5697, hsa-miR-5703, hsa-miR-6165, hsa-miR-625-5p, hsa-miR-637, hsa-miR-646, hsa-miR-6501-5p, hsa-miR-656-5p, hsa-miR-661, hsa-miR-6733-3p, hsa-miR-6742-3p, hsa-miR-6742-5p, hsa-miR-6745, hsa-miR-6756-5p, hsa-miR-6766-5p, hsa-miR-6770-5p, hsa-miR-6776-5p, hsa-miR-6784-5p, hsa-miR-6795-5p,
hsa-miR-6796-5p, hsa-miR-6808-5p, hsa-miR-6838-5p, hsa-miR-6855-5p, hsa-miR-6857-3p, hsa-miR-6868-5p, hsa-miR-6871-5p, hsa-miR-6885-5p, hsa-miR-6887-5p, hsa-miR-6893-5p, hsa-miR-6894-5p, hsa-miR-7109-3p, hsa-miR-7109-5p, hsa-miR-7152-3p, hsa-miR-7154-3p, hsa-miR-762, hsa-miR-765, hsa-miR-766-5p, hsa-miR-7847-3p, hsa-miR-8052, hsa-miR-940, hsa-miR-95-5p
